# ZBTB47 (zinc finger and BTB domain containing 47)

Organism: Homo sapiens
Source: ChEA3 tissue library, lung
Content: genes co-expressed with the factor in samples of this tissue

Co-expressed genes (299):
TIMP2 MXRA8 MRC2 CAVIN1 EHD2 ADGRA2 ATP8B2 MAP4 DKK3 LAMB2 SYDE1 CTIF SCARF2 LRP1 EFEMP2 GPSM1 SLC39A13 MFGE8 NES GAS6 NDST1 ARHGEF17 PKD2 TBX2 DCTN1
PARVA MMP14 ZC3H7B PCDHGC3 ADAMTS2 MARVELD1 FBLN5 GPR176 DDR2 COL16A1 ARHGEF40 PEA15 TRAM2 MMP2 RECK TMEM47 COL1A2 EMILIN1 COL6A2 RGMB RAB23 CSPG4 CSDC2 FBN1 NPR2
BACE1 P3H3 PLEKHM2 EVC SSC5D PIP5K1C ATP2B4 PDGFRB NFIX SMPD1 CLIC4 TMTC1 SLC12A4 TAGLN WNT5B CNTNAP1 CALD1 MICAL2 HTRA1 GALNT5 PCDHGB7 EVA1B SMTN ARHGAP23 KIF1C
COL6A1 B3GNT9 ZHX3 RRBP1 COL12A1 KIRREL1 FSTL1 ZCCHC24 LOXL1 KANK2 RUSC2 PLPPR2 LTBP2 MRAS PRKACA GJC2 NTF3 FGFR1 CLIP3 TPM4 CRIM1 MYO1C SH3RF3 SCARA3 SLC2A10
TAOK2 VASN ITGA5 CLIP2 TLN1 CORO2B LOX PLOD1 RHBDF1 WLS CERCAM ANGPTL2 POFUT2 ANXA6 RAB11FIP5 LAMP1 GNA11 LTBP1 TMEM119 CLMP ABL1 FN1 PXDC1 SVEP1 UBXN6
ZDHHC8 FOXL1 LAMA4 SORBS3 EVI5L ADD1 MGAT5 AC008522.1 COL6A3 PCOLCE WNT5A AP2A1 FBXL7 PALLD NID2 CCDC50 QSOX1 SNX33 CHPF2 SKI CD248 MYLK SSTR1 MAP7D1 EXT1
TMEM158 THBS1 FERMT2 DIP2C SMG6 ZBTB4 COL1A1 COL4A2 TPRG1L FAM20C CNN3 ENG RAB11FIP3 NCKAP5L ADAMTS7 CNRIP1 TEAD3 SEPTIN11 RP11-1166P10.1 LMF2 FKBP10 BCAR1 COL5A3 SH3PXD2A CHRM2
FMN2 PCDHGB4 ANO10 FKBP9 FOXF2 SGCB SERPINH1 MXRA7 PRSS12 LZTR1 RTL8C CCDC80 ANO4 ZMIZ1 ARHGEF25 FNDC4 RBFOX2 EPG5 AK5 TRAK2 SEPTIN8 GBF1 SPON2 MAP1A PCDHGC5
HEG1 MYL9 FYCO1 DLG4 NAB2 DCHS1 SNX19 GREM1 PRRX1 ADCY6 PLPP3 PRRX2 PIEZO1 OSR1 PAM FAM114A1 FLNC TBX5 IL6ST PCDHGA7 LPAR1 ECM1 SCYL1 CSRP1 CPED1
EPB41L2 PALM2AKAP2 VAT1 PCDHGB5 CD81 TRIM8 RPS6KA2 SEC61A1 HIC1 UACA CNOT12 NDN ADAMTS1 FST SNX18 FRMD6 KDELR3 TWSG1 PPP1R12C TSHZ3 ANTXR1 FBLN1 TLN2 DAB2IP IRAG1
FAP NIBAN2 DMPK VEGFC TMEM240 SCN9A SPEG SHC3 PPM1F ARMCX2 SHISA4 MLLT1 TOM1L2 HSPB2 EML1 ZNF469 FIBIN TBC1D2B SASH1 TCF21 TUBB6 LSS ADAMTSL1 LZTS2 ARHGDIA
ARSJ NXN COL5A1 PCDHGA4 HOXB3 TTYH3 NID1 MYO9B TFE3 MAGED4B LBH SGCD ITGBL1 ADAM33 ADAMTS8 HDLBP OSBPL5 FZD7 TOR4A PODN NAV1 ZFYVE9 SYNC ASAP3
